# deoxynucleoside triphosphate hydrolase activity

Organism: Gallus gallus
Source: Gene Ontology annotations
Aspect: molecular function
Evidence codes: IEA electronic annotation; ISS sequence or structural similarity

Catalysis of the reaction: dNTP + H2O = 2'-deoxynucleoside + H+ + triphosphate.

Genes annotated directly (1):
- SAMHD1 (SAM and HD domain containing deoxynucleoside triphosphate triphosphohydrolase 1): enables, ISS; IEA

Identifier: GO:0106375
Parent terms: is a triphosphoric monoester hydrolase activity
